Gene set: TG(14:0/20:3(5Z,8Z,11Z)/20:1(11Z))
Species: Homo sapiens
Database: Harmonizome dataset HMDB Metabolites of Enzymes
Link: http://www.hmdb.ca/metabolites/HMDB42432
Set type: metabolite
Association: protein-metabolite associations by manual literature curation
Measurement: association by literature curation

Genes (34):
APOA1 APOA4 APOA5 APOB APOC3 APOE CD36 CEL CES1 CETP CPT1A CPT1B CPT2 DGAT1 DGAT2 LIPA LIPC LIPE LIPF LIPG LPL MGLL MOGAT1 MOGAT2 MOGAT3
MTTP P4HB PLB1 PNLIP PNLIPRP1 PNLIPRP2 PNPLA3 PNPLA4 SLC27A1
